# Interstitial cell, Dorsolateral prefrontal cortex

Organism: Homo sapiens
Source: CellMarker 2.0
Tissue: Dorsolateral prefrontal cortex
Condition: normal

Marker genes (1):
- DECR1 (2,4-dienoyl-CoA reductase 1): reported as NADPH; experiment (PMID 12513943)

Cell Ontology: CL:0000178
Papers: MRNA expression patterns and distribution of white matter neurons in dorsolateral prefrontal cortex of depressed patients differ from those in schizophrenia patients. Biological psychiatry 2003 (PMID 12513943)
